Compounds and their targets, DrugCentral
Organism: Entamoeba histolytica

metronidazole: Thioredoxin reductase (C4LW95; pKi 5.48; enzyme)
